Organism: Drosophila melanogaster
Source: FlyBase gene groups

Aldehyde or oxo oxidoreductases, disulfide as acceptor (OXRAOD) (8):
BckdhA BckdhB CG1544 CG33791 CG7024 Ogdh Pdha Pdhb

Aldehyde or oxo oxidoreductases, nad or nadp as acceptor (OXRAONAD) (33):
P5CDh2 CG5065 Ssadh CG4770 CG17896 CG4020 Aldh-III CG12268 Gapdh1 CG15717 Sgp CG10097 P5CS CG10096 P5CDh1 CG14893 CG8665 Aldh7A1 CG31075 CG8303 wat CG8306 CG30427 CG1441 CG9010
CG34342 CG17560 Adh FarO CG17562 Gapdh2 Aldh CG2336

Aldehyde or oxo oxidoreductases, with oxygen as acceptor (OXRAOO) (4):
AOX1, AOX4, AOX2, AOX3

Gene group: Aldehyde or oxo group oxidoreductases (OXRAO)
Identifier: FBgg0000987
Parent terms: subgroup of Oxidoreductases (OXR)
Child terms with annotated genes: Aldehyde or oxo oxidoreductases, disulfide as acceptor (OXRAOD) (8); Aldehyde or oxo oxidoreductases, nad or nadp as acceptor (OXRAONAD) (33); Aldehyde or oxo oxidoreductases, with oxygen as acceptor (OXRAOO) (4)
